Organism: Homo sapiens
Source: Harmonizome dataset DISEASES Text-mining Gene-Disease Association Evidence Scores
Set type: disease
Association: gene-disease associations from automated text-mining of biomedical literature
Measurement: association by text-mining

Genes (148):
INS, PPY, TTR, AKR1B1, MAP6D1, ALB, GCG, MLN, HBA1, HBA2, DBH, CBR4, NPY, NGF, CCK, TAC1, REN, SST, NPS, DPYSL5, ZDHHC23, CDK13, FRMPD1, CLDN11, GIP,
GAST, ACE, DPYSL4, HCN3, NPPA, CD6, GAD2, MLNR, SORD, ACHE, AAAS, SPTLC1, KCNJ5, C1QC, SKAP2, APCS, CHAT, ELP1, NDUFA5, AVP, RETREG1, CALCA, SYNM, PYY, HCN1,
MBD5, WNK1, EHMT1, IGF1, AGK, FBXO17, ETS2, POMC, MMP10, GSN, BRS3, AKR7A3, CHST3, GPC3, FA2H, SLC25A19, TTC34, ETV3, MLX, DST, LACTB, SPAG7, KCNJ3, NCS1, KRT81,
HCN4, AMBP, CHAD, HAND1, HCN2, MRC1, FAP, PCP2, DMRTA1, TH, IGLV5-52, ALLC, NTS, C1QA, CHRNA4, NTF3, WFS1, WDFY2, ANXA3, VIP, CSNK2A1, LPIN1, B2M, PPP3R1, PTPN13,
ALDH3A2, KRT86, ADAR, ECI1, IGLL5, ITGA3, RIPK4, FGB, ADGRV1, ANO1, LDHC, NUMBL, MAGEC1, LAX1, WDR20, CASK, PTPRN, SLC18A3, CFP, GPI, F3, TRAF3, MYOG, NF1, VIM,
AHSG, IVL, SLC18A2, SPTA1, CYP7A1, MTHFR, KRT14, MYOD1, NELFCD, CD27, EWSR1, CBL, MARCHF7, GZMB, PPBP, LCK, TYRO3, IL5, SREBF1, PARP1, TRO, TYR, ITGA2

Gene list: autonomic neuropathy
